Organism: Rattus norvegicus
Source: miEAA, GO Annotations indirect mature

microRNAs (10):
rno-let-7a-5p rno-let-7d-3p rno-miR-132-3p rno-miR-141-3p rno-miR-18a-5p rno-miR-19b-3p rno-miR-200a-3p rno-miR-208b-3p rno-miR-23b-5p rno-miR-27a-5p

microRNA set: nucleic acid binding (GO:0003676)
